Organism: Mus musculus
Source: miEAA, Cellular miRNAome Highly expressed mature

microRNAs (11):
mmu-miR-21a-5p, mmu-miR-100-5p, mmu-miR-31-5p, mmu-miR-92a-3p, mmu-miR-181a-5p, mmu-miR-22-3p, mmu-miR-27a-3p, mmu-let-7c-5p, mmu-miR-205-5p, mmu-miR-26a-5p, mmu-let-7f-5p

microRNA set: Highly expressed in Sebocyte
